# anchored component of membrane

Organism: Homo sapiens
Source: miEAA, miRPathDB GO Cellular component mature

microRNAs (3):
hsa-miR-3680-5p, hsa-miR-4489, hsa-miR-7154-3p
